Curated Gene Ontology annotations of one organism
Evidence codes: EXP inferred from experiment; ISS sequence or structural similarity

cytoplasm (cellular component, GO:0005737)
- Crz1 (C2H2-type transcription factor Crz1): located in, ISS

extracellular region (cellular component, GO:0005576)
- Dda_0210 (Probable mannan endo-1,4-beta-mannosidase Dda_0210): located in, ISS
- Dda_8810 (AA9 family lytic polysaccharide monooxygenase Dda_8810): located in, ISS
- Dda_0739 (AA9 family lytic polysaccharide monooxygenase Dda_0739): located in, ISS
- Dda_7450 (Chitinase Dda_7450): located in, ISS

nucleus (cellular component, GO:0005634)
- Crz1: located in, ISS
- Swe1 (Mitosis inhibitor protein kinase Swe1): located in, ISS

plasma membrane (cellular component, GO:0005886)
- Ste2 (Pheromone receptor Ste2): located in, ISS
- Dda_0366 (Chitinase Dda_0366): located in, ISS

vacuole (cellular component, GO:0005773)
- Vam7 (SNARE Protein Vam7): located in, EXP PMID:36287065

UDP-N-acetylmuramoylalanyl-D-glutamate-2,6-diaminopimelate ligase activity (molecular function, GO:0008765)
- MurE (UDP-N-acetylmuramoyl-L-alanyl-D-glutamate--2,6-diaminopimelate ligase MurE): enables, ISS

acetyl-CoA C-acetyltransferase activity (molecular function, GO:0003985)
- Dda_8119 (Acetyl-CoA acetyltransferase Dda_8119): enables, ISS

acetyl-CoA C-acyltransferase activity (molecular function, GO:0003988)
- Dda_7173 (3-ketoacyl-CoA thiolase Dda_7173): enables, ISS
- Dda_1334 (3-ketoacyl-CoA thiolase Dda_1334): enables, ISS

endochitinase activity (molecular function, GO:0008843)
- Dda_7450: enables, ISS
- Dda_0366: enables, ISS

glutaryl-CoA dehydrogenase activity (molecular function, GO:0004361)
- Dda_8447 (Glutaryl-CoA dehydrogenase Dda_8447): enables, ISS

long-chain fatty acyl-CoA dehydrogenase activity (molecular function, GO:0004466)
- Dda_0189 (Acyl-CoA dehydrogenase Dda_0189): enables, ISS

mannan endo-1,4-beta-mannosidase activity (molecular function, GO:0016985)
- Dda_5701 (Probable mannan endo-1,4-beta-mannosidase Dda_5701): enables, ISS
- Dda_0210: enables, ISS

protein serine kinase activity (molecular function, GO:0106310)
- Swe1: enables, ISS

superoxide dismutase activity (molecular function, GO:0004784)
- P83289 (Superoxide dismutase [Mn/Fe]): enables, ISS

Organism: Drechslerella dactyloides
